microRNA set: WP138 Androgen receptor signaling pathway
Species: Homo sapiens
Database: miEAA, miRWalk Pathways mature

microRNAs (235):
hsa-miR-203a-3p, hsa-miR-18b-5p, hsa-miR-23a-3p, hsa-let-7a-5p, hsa-miR-223-3p, hsa-miR-99b-5p, hsa-mir-31, hsa-miR-2110, hsa-miR-140-5p, hsa-miR-21-5p, hsa-miR-361-5p, hsa-miR-657, hsa-miR-93-3p, hsa-miR-320c, hsa-miR-16-1-3p, hsa-miR-7-5p, hsa-miR-96-5p, hsa-miR-335-5p, hsa-miR-132-3p, hsa-miR-29b-3p, hsa-miR-429, hsa-miR-760, hsa-miR-375-3p, hsa-miR-296-5p, hsa-miR-149-3p,
hsa-miR-197-3p, hsa-miR-182-5p, hsa-miR-423-3p, hsa-miR-519b-3p, hsa-miR-30c-5p, hsa-miR-212-3p, hsa-miR-324-3p, hsa-miR-200c-3p, hsa-miR-34c-5p, hsa-miR-424-5p, hsa-miR-101-3p, hsa-miR-30e-5p, hsa-miR-500a-5p, hsa-miR-216a-5p, hsa-miR-17-5p, hsa-miR-520a-3p, hsa-miR-19a-3p, hsa-miR-608, hsa-miR-146b-5p, hsa-miR-421, hsa-miR-181d-5p, hsa-miR-378a-3p, hsa-miR-10b-5p, hsa-miR-137-3p, hsa-miR-200a-3p,
hsa-miR-100-5p, hsa-miR-144-3p, hsa-miR-302b-3p, hsa-miR-195-5p, hsa-miR-34b-3p, hsa-miR-133a-3p, hsa-miR-183-5p, hsa-miR-324-5p, hsa-miR-449a, hsa-miR-296-3p, hsa-miR-605-5p, hsa-miR-208b-3p, hsa-miR-205-5p, hsa-miR-30d-5p, hsa-miR-28-5p, hsa-miR-135b-5p, hsa-miR-30a-3p, hsa-miR-143-3p, hsa-miR-652-3p, hsa-miR-124-3p, hsa-miR-16-5p, hsa-miR-186-5p, hsa-miR-766-3p, hsa-miR-19b-1-5p, hsa-let-7b,
hsa-miR-769-3p, hsa-miR-423-5p, hsa-miR-365a-3p, hsa-miR-107, hsa-miR-30c-2-3p, hsa-miR-3929, hsa-miR-145-5p, hsa-miR-30a-5p, hsa-miR-193b-3p, hsa-miR-520h, hsa-miR-301b-3p, hsa-miR-484, hsa-miR-181a-5p, hsa-miR-31-5p, hsa-miR-200b-3p, hsa-miR-9-5p, hsa-let-7d-5p, hsa-miR-20a-5p, hsa-miR-519c-3p, hsa-miR-151a-3p, hsa-miR-345-5p, hsa-miR-146a-5p, hsa-miR-196a-5p, hsa-miR-30b-5p, hsa-miR-1226-3p,
hsa-miR-942-5p, hsa-miR-23b-3p, hsa-miR-20b-5p, hsa-miR-18a-5p, hsa-miR-654-3p, hsa-miR-222-3p, hsa-miR-320a-3p, hsa-miR-199a-5p, hsa-miR-133b, hsa-miR-483-3p, hsa-miR-34a-5p, hsa-miR-1250-5p, hsa-miR-454-3p, hsa-miR-519d-3p, hsa-miR-572, hsa-miR-33a-5p, hsa-miR-103a-3p, hsa-miR-331-3p, hsa-miR-181c-5p, hsa-miR-153-3p, hsa-miR-363-3p, hsa-miR-224-5p, hsa-let-7c-5p, hsa-miR-92b-3p, hsa-miR-214-3p,
hsa-miR-425-5p, hsa-miR-519a-3p, hsa-miR-615-3p, hsa-mir-106b, hsa-miR-130b-5p, hsa-miR-192-5p, hsa-miR-330-3p, hsa-miR-99a-5p, hsa-miR-1225-3p, hsa-miR-338-3p, hsa-miR-590-3p, hsa-miR-639, hsa-miR-302d-3p, hsa-miR-126-3p, hsa-miR-130b-3p, hsa-miR-372-3p, hsa-miR-373-3p, hsa-miR-302c-3p, hsa-miR-125a-5p, hsa-miR-29a-3p, hsa-miR-671-5p, hsa-miR-1180-3p, hsa-miR-298, hsa-miR-125b-5p, hsa-miR-32-5p,
hsa-miR-24-3p, hsa-miR-93-5p, hsa-miR-194-5p, hsa-miR-500a-3p, hsa-miR-451a, hsa-miR-138-5p, hsa-miR-196b-5p, hsa-miR-26b-5p, hsa-miR-769-5p, hsa-miR-935, hsa-miR-19b-3p, hsa-miR-532-3p, hsa-miR-149-5p, hsa-miR-106a-5p, hsa-miR-10a-5p, hsa-miR-98-5p, hsa-miR-27a-3p, hsa-miR-299-5p, hsa-miR-148b-3p, hsa-miR-494-3p, hsa-miR-376a-3p, hsa-miR-503-5p, hsa-miR-193a-3p, hsa-miR-1260b, hsa-miR-342-3p,
hsa-miR-34b-5p, hsa-miR-504-5p, hsa-miR-515-3p, hsa-miR-337-3p, hsa-miR-1-3p, hsa-miR-744-5p, hsa-miR-15b-5p, hsa-miR-22-3p, hsa-miR-584-5p, hsa-miR-92a-3p, hsa-miR-181b-5p, hsa-miR-449b-5p, hsa-miR-18a-3p, hsa-miR-675-5p, hsa-miR-374a-5p, hsa-mir-106a, hsa-miR-106b-5p, hsa-miR-155-5p, hsa-miR-221-3p, hsa-miR-877-5p, hsa-let-7b-5p, hsa-miR-301a-3p, hsa-miR-150-5p, hsa-miR-1301-3p, hsa-miR-1229-3p,
hsa-miR-188-5p, hsa-miR-374b-5p, hsa-miR-542-5p, hsa-miR-15a-5p, hsa-miR-22-5p, hsa-miR-185-5p, hsa-miR-31-3p, hsa-miR-215-5p, hsa-miR-433-3p, hsa-miR-29c-3p, hsa-miR-130a-3p, hsa-miR-25-3p, hsa-miR-106b-3p, hsa-miR-339-5p, hsa-miR-488-5p, hsa-miR-217-5p, hsa-miR-142-3p, hsa-miR-519e-3p, hsa-miR-128-3p, hsa-miR-204-5p, hsa-miR-625-5p, hsa-miR-877-3p, hsa-let-7f-5p, hsa-miR-208a-3p, hsa-let-7e-5p,
hsa-miR-26a-5p, hsa-miR-520b-3p, hsa-miR-218-5p, hsa-miR-99b-3p, hsa-miR-122-5p, hsa-miR-302a-3p, hsa-miR-342-5p, hsa-miR-505-5p, hsa-miR-328-3p, hsa-miR-141-3p
